GO term: galactose 3-O-sulfotransferase activity
Species: Rattus norvegicus
Database: Gene Ontology annotations
Description: Catalysis of the reaction: N-acetyllactosamine + 3'-phosphoadenosine 5'-phosphosulfate = 3-sulfo-N-acetyllactosamine + adenosine 3',5'-bisphosphate. N-acetyllactosamine residues are found in a number of different carbohydrate types. N-acetyllactosamine can also be written as Gal-beta-(1,4)-GlcNAc.
Identifier: GO:0050694
Synonyms: Gal-3-O-sulfotransferase activity; galactose 3-O-sulphotransferase activity
Parent terms: is a sulfotransferase activity
Child terms with annotated genes: galactosylceramide sulfotransferase activity (4)
Aspect: molecular function
Evidence codes: IBA biological aspect of ancestor; IEA electronic annotation; ISO sequence orthology

Genes annotated directly (4):
- Gal3st1 (galactose-3-O-sulfotransferase 1): enables, IEA
- Gal3st2 (galactose-3-O-sulfotransferase 2): enables, IBA; IEA; ISO
- Gal3st3 (galactose-3-O-sulfotransferase 3): enables, IBA; IEA; ISO
- Gal3st4 (galactose-3-O-sulfotransferase 4): enables, IBA; IEA; ISO
